Organism: Homo sapiens
Source: Probes & Drugs

Targets (11):
- PDE4A (phosphodiesterase 4A): biochemical pActivity 9.0
- PDE4C (phosphodiesterase 4C): biochemical pActivity 9.0
- PDE1B (phosphodiesterase 1B): biochemical pActivity 4.17
- PDE11A (phosphodiesterase 11A): biochemical pActivity 5.8
- PDE4D (phosphodiesterase 4D): biochemical pActivity 9.0
- PDE10A (phosphodiesterase 10A): biochemical pActivity 4.68
- PDE7B (phosphodiesterase 7B): biochemical pActivity 5.06
- PDE3B (phosphodiesterase 3B): biochemical pActivity 4.96
- PDE5A (phosphodiesterase 5A): biochemical pActivity 5.46
- PDE4B (phosphodiesterase 4B): biochemical pActivity 9.0
- PDE2A (phosphodiesterase 2A): biochemical pActivity 4.27

Compound: PICLAMILAST
